# NR2C2 (nuclear receptor subfamily 2 group C member 2)

Organism: Homo sapiens
Source: ChEA3 tissue library, cervix
Content: genes co-expressed with the factor in samples of this tissue

Co-expressed genes (300):
FNBP4, DDX17, ZNF621, TRAF5, CELF1, NUDT13, ENOSF1, GOLGA8B, MRPS25, ARL17A, PARP6, HERC2P2, CREBZF, TRIM66, AHSA2P, WDR27, TUT4, HERC2P9, GOLGA2P5, AL354822.1, ZBTB37, RCOR3, ANAPC5, RP11-619A10.1, KNTC1,
SUGP2, CPSF6, SETD6, WDR11, MYO19, LRRC37A2, CCNL2, SLC7A6, OTUD3, SNX18P1Y, MON2, TARBP1, NKTR, SPIN3, GABRE, WASH5P, MARCHF6, TSEN2, RBM12B, EFHC1, ACAD9, SHTN1, WDR33, SMYD4, REV1,
PTCD2, HERC2P3, UBE2G2, XPO5, ZNF623, BIRC6, MDN1, PTCD3, ECHDC2, SLC25A36, CEP295, SETD5, ATR, SREK1, NHLRC2, ATM, UBR4, NAA25, DDX39B, TAS2R14, MPHOSPH9, CCDC144BP, DDX12P, DGKE, CH17-258A22.4,
CCDC14, DCAF8, AC024937.6, SCML1, TMEM44, SRD5A1, ZNF195, ZNF767P, FAM156A, OGT, AC064850.4, ASXL1, OR7E162P, DDX11, TTC14, SLC11A2, PDE8A, SHPRH, ZYG11A, PRTG, RIMKLB, TAF1D, CCT6A3P, PCNX1, UBN2,
SNX18P25, PRKDC, S100PBP, CCDC57, OGA, SLC2A11, RP11-22B23.1, FAM219B, NEU3, POLQ, ZKSCAN8, MAT2A, CPLANE1, TICRR, USP34, B4GALNT2, ZFC3H1, NF1, TCTN1, CLDN20, RP11-30L15.4, DDHD1, VPS13A, TAS2R15P, SEC31B,
EXOG, LETMD1, RBM5, BTAF1, HIF1AN, GEN1, CLASP2, POTEI, HECTD4, MSH5, SCAI, SMG1, HECTD2, SRSF10, MZF1, AC011330.5, SETD2, UBR5, ZDBF2, AHCTF1, TAS2R4, EZH1, ALG10B, PNPLA3, RIF1,
MGA, MBTD1, MRE11, AC026348.1, AC024560.3, PDE10A, SPIN2A, TLL1, DRC2, HELLS, MSI2, ANKRD61, EWSR1, ZNF207, ERCC3, TCERG1, ANKRD36, EIF3FP1, TBC1D8, RGL4, AP000347.2, ENTPD4, ACCS, CCDC66, ANAPC1,
NPEPPS, SLC38A1, GOLGA8A, HPS4, WASH2P, TRPM7, RGPD8, GPR135, RNF213, KANSL1, WDFY2, RBM39, DDX18P1, ZNF248, RTL10, WDR35, DNAJC10, RBM33, ZZEF1, RP11-1070B7.3, PAN2, ESYT3, SYT17, CSPP1, SCO1,
POTEC, FANCB, SMG1P3, ALMS1, TIGD1, INPP4A, TRIM27, CCDC93, NFATC2IP, KIAA0753, SLC4A7, CEP152, VPS26BP1, LBHD1, RP11-107K17.2, RP11-123N4.4, AL356585.1, AL356585.2, TAS2R31, PRR14L, RNPC3, TTC19, SCML2, SLC25A27, ZBTB40,
PTPN4, TANC1, DMTF1, SPG11, METTL3, BRWD1, PFN1P2, CTD-2553L13.7, PHB1P9, IQCB1, B3GAT1, LDHAL6CP, TAS2R19, ZNF37BP, POLE, CDRT4, TTF2, SRSF2, RAB11FIP1P1, PIK3C2A, MPP3, DZIP1L, PRPF39, RANBP17, PRDM15,
HNRNPH1, ZNF445, SPICE1, SORBS2, EFCAB13, HEMK1, FAN1, ABI2, ASB9P1, NADSYN1, ZFYVE27, MLH3, VPS13C, SDHAP2, RYKP1, DENND5B, SLC22A5, WDR19, KCTD9P1, VWDE, NUP160, PRP4K, PDE7A, HMGB3P14, USP24,
TAS2R30, CAMKK1, RNF138P1, KMT2A, ZXDC, SMAD2, CEP192, LUC7L3, PILRB, LRP8, TRMU, CHD6, RP1-315G1.1, CEP95, ZNF507, NISCH, ARID2, AC093838.4, OTULIN, PHLPP2, TAS2R3, ZBED5, DGCR8, TNPO1P1, CTC-463N11.1
